Transcription factor: ETV4 (ETS variant transcription factor 4)
Species: Homo sapiens
Database: ChEA3 tissue library, colon
Content: genes co-expressed with the factor in samples of this tissue

Co-expressed genes (300):
TOMM34, GAD1, MRGBP, ADRA2C, EGR4, SIGMAR1, NKD2, MCM7, PDAP1, PIMREG, SP5, AHCY, TRIP13, CDK4, HOXC5, BCL2L1, ESPL1, COL9A3, PSMA7, ETV5, TNS4, CCT5, PRMT1, CBX3, STRA6,
KIF4A, SHMT2, KRT80, TPX2, CEP72, AURKA, FBL, ASIC1, CCT7, DHX33, APEX2, ATIC, ERVMER34-1, E2F1, FEN1, NPM2, RBP1, CENPO, UPF3B, PPIA, EIF2S2, FTSJ1, CRABP2, IRAK1, RUVBL2,
NONO, CDCA5, EIF5A, FANCG, FBXO41, EN2, PLEKHN1, POLD1, DMKN, POP7, ENTR1, FOXM1, TIMELESS, CDC45, SNRPB, FAHD2B, RAD51AP1, DDIAS, PAQR4, WNT6, BUD23, RP11-305F5.2, CCT4, AATF, FGF3,
BMP4, SCN5A, CSE1L, ZDHHC9, AC004967.7, MAD2L1, RDM1, UTP4, FANCI, KRTAP3-2, MOSPD1, PRIM1, KIF2C, RAD54L, CPNE1, STIP1, NAT14, PUS7, EIF4H, C17orf100, TPD52L2, SAE1, NCAPH, SLC1A5, USP5,
KIFC1, CDC25C, NCAPD3, AC087762.1, PDRG1, ADAM20P3, CDC6, AURKB, ZWINT, PASD1, TBXT, NCAPG2, PSMB7, ENO1, KRT23, MYBL2, KREMEN2, OTX1, HAGHL, SCARB1, SCRN1, PAICS, IFNL3P1, GPI, WDR54,
ACTR5, CKS2, RAE1, ATAD3A, TEAD4, TUBG1, MCM6, HPRT1, SLC3A2, SMCO2, MRPL17, PRRT4, CBX2, PSMD11, CSTF2, CDCA8, PADI3, CAD, KRT74, GANAB, YWHAE, MAD2L2, SLC5A6, EME1, FOXQ1,
RFC4, UBA2, PPP2R2C, FGFRL1, LARGE2, NFE2L3, MCM2, HOXB8, RFC2, SSB, CCNB2, SORD, MRPS36P5, CDKN3, PERM1, SPINDOC, YTHDF1, CRYGN, C1GALT1C1L, KPNA2, SLC4A2, BCAN, GJC3, CDK2, GEMIN4,
CLPTM1L, AGBL5, QSOX2, TROAP, RBBP7, DARS1, CCT3, KNSTRN, TNFRSF12A, UBE2S, TAF6, MRPL45, RNASEH2A, IGFL1P1, STK32C, TEX30, IGF2BP3, GJA3, HMGA1P5, XTBD1, DAMA-236L13.19, NTF4, PSMD3, MSL3B, SLC39A10,
CDK1, SMS, HMGXB3, TCOF1, SKA3, TYMS, FOXL2, AASDHPPT, TSEN34, FBXL16, NUP85, FOXRED2, SSRP1, HOXC8, THOC3, HMBS, POMGNT2, SNRPA1, CD8B2, UROC1, BUB1, TNNI3, NME1, NAP1L4, PTTG1,
RAD23B, CENPH, GNPDA1, TEDC2, CDR2L, PTPA, BTG4, TOMM40, PPM1G, PA2G4, NAA20, RACGAP1, WWC1, SLC48A1, CALHM3, PRPS1, NUP188, LIMS4, EFTUD2, TRMT6, NGFR, BOD1, CST9, TXLNG, MRPL58,
NPM1, MAFG, CDC20, NCAPD2, GAPDH, DSN1, USP39, NOP2, CENPA, UTP14A, AC090018.1, TRIM28, KRT83, RPRD1B, CKAP5, INCENP, DNTTIP1, EIF5A2, RTKN, SLCO4A1, DSCC1, TTI1, DBF4, GTSE1, POC1A,
PSMG1, SNRPE, CYP24A1, UTP18, XPO5, GMPS, SMARCD1, ODAD4, CBX1, LAS1L, CCT8, ERCC2, WDR5, WDR62, RP11-216M21.4, GINS2, OLA1, MND1, POM121C, TP73, NOB1, H2AZ1, MSX1, CCDC137, MLF2
